Organism: Homo sapiens
Source: RegNetwork

Targets (2):
CKB HIF1AN

Regulator: ASB9 (ankyrin repeat and SOCS box containing 9)
